Relations of Homo sapiens SASS6 in MSigDB transcription factor motif sets, through Pathway Commons

SASS6 has its expression controlled by E2F1; E2F4; MEIS1; MYB; PPARA [PMID 19710929]; RB1; RREB1; TFDP1; TFDP2.